Organism: Mus musculus
Source: Enrichr library Allen Brain Atlas 10x scRNA 2021
Set type: marker genes of a cell type
Resource: https://portal.brain-map.org/

Up-regulated or higher (30):
Fgf13, Rapgef4os1, Eepd1, Adra1a, Lrrc8b, Mir124a-1hg, Igsf11, Fam184b, Klhl33, Arhgef37, Mrpl45, Arhgef28, Elovl4, Lmo2, Kit, Rgs7bp, Ndufa11, Sv2c, Phka2, Atp11c, Nrg2, Kctd6, Tent5a, Plekho1, Fgf9,
Resp18, 2610037D02Rik, Mpdz, Glul, Homer2

Down-regulated or lower (29):
- Cacna1c (calcium channel, voltage-dependent, L type, alpha 1C subunit)
- Camk1d (calcium/calmodulin-dependent protein kinase ID)
- Ralyl (RALY RNA binding protein-like)
- Lrfn5 (leucine rich repeat and fibronectin type III domain containing 5)
- Ppp2r2c (protein phosphatase 2, regulatory subunit B, gamma)
- Stxbp5l (syntaxin binding protein 5-like)
- Prkcg (protein kinase C, gamma)
- Pgm2l1 (phosphoglucomutase 2-like 1)
- Tmsb4x (thymosin, beta 4, X chromosome)
- Dlg1 (discs large MAGUK scaffold protein 1)
- Pcdh7 (protocadherin 7)
- Grid1 (glutamate receptor, ionotropic, delta 1)
- Timp2 (tissue inhibitor of metalloproteinase 2)
- Csrnp3 (cysteine-serine-rich nuclear protein 3)
- Hivep3 (human immunodeficiency virus type I enhancer binding protein 3)
- Lzts1 (leucine zipper, putative tumor suppressor 1)
- Dmd (dystrophin, muscular dystrophy)
- Fut9 (fucosyltransferase 9)
- A230006K03Rik (RIKEN cDNA A230006K03 gene)
- Pnma8b (PNMA family member 8B)
- Kcnq3 (potassium voltage-gated channel, subfamily Q, member 3)
- Ntm (neurotrimin)
- Lrrc7 (leucine rich repeat containing 7)
- Syt4 (synaptotagmin IV)
- Entrep2 (endosomal transmembrane epsin interactor 2)
- Ca10 (carbonic anhydrase 10)
- Tmeff2 (transmembrane protein with EGF-like and two follistatin-like domains 2)
- Ahi1 (Abelson helper integration site 1)
- B230209E15Rik (RIKEN cDNA B230209E15 gene)

Set: Mouse 8 Lamp5
